inner ear morphogenesis (GO:0042472)
Rattus norvegicus, miEAA, GO Annotations indirect mature

microRNAs (4):
rno-miR-29b-3p, rno-miR-29c-3p, rno-miR-29a-3p, rno-miR-214-3p
